# short-chain carboxylesterase activity

Organism: Homo sapiens
Source: Gene Ontology annotations
Aspect: molecular function
Evidence codes: IBA biological aspect of ancestor

Catalysis of the reaction: a carboxylic ester + H2O = an alcohol + a carboxylic anion, where the carboxylic chain has 8 or fewer carbon atoms.

Genes annotated directly (1):
- ABHD15 (abhydrolase domain containing 15): enables, IBA

Further genes annotated to more specific terms (6):
SIAE, ABHD3, ABHD2, CEL, ABHD1, AADAC

Identifier: GO:0034338
Parent terms: is a carboxylic ester hydrolase activity
Child terms with annotated genes: acetylesterase activity (6)
